GO term: L-leucine catabolic process
Species: Dictyostelium discoideum
Database: Gene Ontology annotations
Description: The chemical reactions and pathways resulting in the breakdown of L-leucine.
Identifier: GO:0006552
Synonyms: L-leucine breakdown; L-leucine catabolism; L-leucine degradation
Parent terms: is a L-leucine metabolic process; is a branched-chain amino acid catabolic process; is a proteinogenic amino acid catabolic process
Aspect: biological process
Evidence codes: IBA biological aspect of ancestor; IEA electronic annotation; ISS sequence or structural similarity

Genes annotated directly (6):
- auh (enoyl-CoA hydratase/isomerase domain-containing protein): involved in, IEA
- hmgL (hydroxymethylglutaryl-CoA lyase): involved in, IBA
- ivdA (isovaleryl-CoA dehydrogenase, mitochondrial): involved in, IBA
- lpd (dihydrolipoamide dehydrogenase): acts upstream of or within, ISS PMID:15003488
- mccA (3-methylcrotonyl-CoA:carbon dioxide ligase alpha subunit): involved in, IEA
- mccB (3-methylcrotonyl-CoA:carbon dioxide ligase beta subunit): involved in, IBA; IEA
